# AGGGAGA

Organism: Homo sapiens
Source: miEAA, miRBase Seed family mature

microRNAs (1):
hsa-miR-6760-5p
